Phenotype: regulation of cell cycle process
Species: Danio rerio
Database: ZFIN single-gene phenotypes, by affected structure or process
Description: Any process that modulates a cellular process that is involved in the progression of biochemical and morphological phases and events that occur in a cell during successive cell replication or nuclear replication events.
Identifier: GO:0010564
Parent terms: is a regulation of cell cycle
Regulates: regulates cell cycle process
Child terms with annotated genes: negative regulation of cell cycle process (5); regulation of cell cycle phase transition (5)
Aspect: biological process

Genes whose perturbation gives this phenotype (1):
- rab11fip4a (RAB11 family interacting protein 4 (class II) a): (disrupted) WT + MO1-rab11fip4a ZDB-PUB-060210-4

Further genes annotated to more specific terms (5):
- aurka (aurora kinase A)
- cdc6 (cell division cycle 6 homolog (S. cerevisiae))
- gon4lb (gon-4 like b)
- racgap1 (Rac GTPase activating protein 1)
- ticrr (TopBP1-interacting, checkpoint, and replication regulator)
